heart development (GO:0007507)
Caenorhabditis elegans, WormEnrichr library GO Biological Process 2018

Set type: genes annotated to a Gene Ontology biological process

Genes (9):
elt-2, end-3, elt-1, end-1, elt-4, gpc-1, elt-6, elt-7, egl-18
